Organism: Mus musculus
Source: Mouse Genome Informatics, Mammalian Phenotype annotations of single-gene genotypes

Genes whose perturbation gives this phenotype (44):
- Abhd2 (abhydrolase domain containing 2): Abhd2<em1Lshko>/Abhd2<em1Lshko> PMID:34568325
- Acvr2a (activin receptor IIA): Acvr2a<tm1Zuk>/Acvr2a<tm1Zuk> PMID:7885474
- Agpat1 (1-acylglycerol-3-phosphate O-acyltransferase 1): Agpat1<tm1Garg>/Agpat1<tm1Garg> PMID:28973305
- Bmi1 (Bmi1 proto-oncogene, polycomb ring finger): Bmi1<tm1Brn>/Bmi1<tm1Brn> PMID:30906217
- Chd7 (chromodomain helicase DNA binding protein 7): Chd7<Gt(S20-7E1)Sor>/Chd7<+> PMID:21596839
- Cyp7b1 (cytochrome P450, family 7, subfamily b, polypeptide 1): Cyp7b1<tm1Lth>/Cyp7b1<tm1Lth> PMID:15710898
- Dbf (doublefoot): Dbf/Dbf<+> PMID:9062079
- Ddx20 (DEAD box helicase 20): Ddx20<tm1Yosa>/Ddx20<+> PMID:18258677
- Drd2 (dopamine receptor D2): Drd2<tm1Ebo>/Drd2<tm1Ebo> PMID:9247268
- Esr2 (estrogen receptor 2 (beta)): Esr2<tm1.2Pcn>/Esr2<tm1.2Pcn> PMID:18268329
- Fancf (Fanconi anemia, complementation group F): Fancf<tm1Nki>/Fancf<tm1Nki> PMID:21915857
- Fancl (Fanconi anemia, complementation group L): Fancl<gcd>/Fancl<gcd> PMID:8373945
- Foxn1 (forkhead box N1): Foxn1<nu>/Foxn1<nu> PMID:5980117
- Foxo3 (forkhead box O3): Foxo3<tm1.1Rdp>/Foxo3<tm1.1Rdp> PMID:12855809
- Fshb (follicle stimulating hormone beta): Fshb<tm1Zuk>/Fshb<tm1Zuk> PMID:9020850
- Fshr (follicle stimulating hormone receptor): Fshr<tm1Saco>/Fshr<+> PMID:12135868; Fshr<tm1Saco>/Fshr<tm1Saco> PMID:11089565
- Gabbr1 (gamma-aminobutyric acid type B receptor subunit 1): Gabbr1<tm1Bet>/Gabbr1<tm1Bet> PMID:16682806
- Gnrhr (gonadotropin releasing hormone receptor): Gnrhr<tm1(GNRHR1)Xen>/Gnrhr<tm1(GNRHR1)Xen> PMID:23632635; Gnrhr<tm2.1(GNRHR)Djb>/Gnrhr<tm2.1(GNRHR)Djb> PMID:34939930
- Gpr149 (G protein-coupled receptor 149): Gpr149<tm1.1Zuk>/Gpr149<tm1.1Zuk> PMID:19887567
- Grem2 (gremlin 2, DAN family BMP antagonist): Grem2<em1Stpg>/Grem2<em1Stpg> PMID:34333627
- Hmga2 (high mobility group AT-hook 2): Hmga2<pg>/Hmga2<pg> PMID:14794889
- Hoxa5 (homeobox A5): Hoxa5<tm1Rob>/Hoxa5<tm1Rob> PMID:22315454
- Il2rg (interleukin 2 receptor, gamma chain): Il2rg<tm1Sug>/Il2rg<tm1Sug> PMID:12069389
- Insl5 (insulin-like 5): Insl5<tm1Imad>/Insl5<tm1Imad> PMID:22822165
- Lepr (leptin receptor): Lepr<tm5Mgmj>/Lepr<tm5Mgmj>
- Mirc33: Mirc33<em1Smoc>/Mirc33<em1Smoc> PMID:34135859
- Mitf (melanogenesis associated transcription factor): Mitf<mi-ce>/Mitf<mi-ce> PMID:8776879
- Mkrn3 (makorin, ring finger protein, 3): Mkrn3<em1Rhu>/Mkrn3<+> PMID:34692086
- Nhlh2 (nescient helix loop helix 2): Nhlh2<tm1Irk>/Nhlh2<tm1Irk> PMID:15465527
- Nr2c2 (nuclear receptor subfamily 2, group C, member 2): Nr2c2<tm1Chc>/Nr2c2<tm1Chc> PMID:18174360
- Ntf3 (neurotrophin 3): Ntf3<tm1Tojo>/Ntf3<tm1Tojo> PMID:7712171
- Olfm1 (olfactomedin 1): Olfm1<tm1.1Lex>/Olfm1<tm1.1Lex> PMID:26107991
- Pcsk6 (proprotein convertase subtilisin/kexin type 6): Pcsk6<tm1Rob>/Pcsk6<tm1Rob> PMID:21183657
- Per1 (period circadian clock 1): Per1<tm1Brd>/Per1<tm1Brd> PMID:18367514
- Prl (prolactin): Prl<tm1Hmn>/Prl<tm1Hmn> PMID:9384572
- Rora (RAR-related orphan receptor alpha): Rora<sg>/Rora<sg> PMID:1590727
- Scd1 (stearoyl-Coenzyme A desaturase 1): Scd1<ab>/Scd1<ab> PMID:17738154
- Sirt1 (sirtuin 1): Sirt1<tm1Mcby>/Sirt1<tm1Mcby> PMID:12482959
- Tac2 (tachykinin 2): Tac2<tm1Tigm>/Tac2<tm1Tigm> PMID:25574869
- Tacr3 (tachykinin receptor 3): Tacr3<tm1Jasi>/Tacr3<tm1Jasi> PMID:22253416
- Taf4b (TATA-box binding protein associated factor 4b): Taf4b<tm1Rtj>/Taf4b<tm1Rtj> PMID:19684329
- Tnfaip3 (tumor necrosis factor, alpha-induced protein 3): Tnfaip3<m1Apb>/Tnfaip3<m1Apb> PMID:35464428
- Vdr (vitamin D (1,25-dihydroxyvitamin D3) receptor): Vdr<tm1Ska>/Vdr<tm1Ska> PMID:10746634
- Wdr11 (WD repeat domain 11): Wdr11<Gt(Ayu21-KBW205)Imeg>/Wdr11<Gt(Ayu21-KBW205)Imeg> PMID:29263200

Further genes annotated to more specific terms (65):
Cebpb Tiparp Ncoa3 Gata4 Ghr Cyp27b1 Gnrh1 Insl3 Nsmf Cftr C3 Csf1 Cdkn1b Lhcgr Akr1c18 Nos3 Vgf Kiss1 Eef2k Foxa2 Gclm Atm Chrna7 Lep Lhx9
Sry Adcyap1r1 Nr2f2 Il5 Faap100 Ptprs Bmpr1b Lhb Ube2q1 Prkaa1 Magel2 Kiss1r Cdk4 Afp Gpr3 Timp1 Tshr Cbs Npr2 Nos2 Kdm3b Six6 Irs2 Ggt1 Polr3h
Lats1 Npc1 Esr1 Csf2 Thra Uchl1 Csf1r Bmal1 Postn Clock Trpc5 Egr1 Per2 Tnf Chst8

Phenotype: abnormal estrous cycle
failure of progression or aberrant timing of the regular female reproductive cycle of non-primate placental mammals that is under hormonal control and includes a period of heat (mating receptivity), followed by ovulation and complex changes in the reproductive tract, followed by reabsorption of the endometrium if pregnancy does not occur
Identifier: MP:0001927
Synonyms: abnormal estrus cycle; abnormal oestrous cycle
Parent terms: is a abnormal ovulation cycle
Child terms with annotated genes: prolonged estrous cycle (35); short estrous cycle (5); delayed estrous cycle (6); absent estrous cycle (36); abnormal diestrus (32); abnormal proestrus (12); abnormal estrus (35); abnormal metestrus (16)
